mmu-miR-3101-3p
Mus musculus, DIANA-TarBase v9

Targets supported by HITS-CLIP (2):
- Lta4h (leukotriene A4 hydrolase)
- Tgfbr2 (transforming growth factor, beta receptor II)
